# MG(0:0/24:0/0:0)

Organism: Homo sapiens
Source: Harmonizome dataset HMDB Metabolites of Enzymes
Set type: metabolite
Association: protein-metabolite associations by manual literature curation
Measurement: association by literature curation

Genes (8):
ACP6 AGK ENPP6 LIPE MGLL MOGAT1 MOGAT2 MOGAT3

Link: http://www.hmdb.ca/metabolites/HMDB11558
